altered level of osmotic stress responsive gene mRNA during vegetative growth
Schizosaccharomyces pombe, PomBase single-locus phenotype annotations

A cell phenotype observed in the vegetative growth phase of the life cycle in which the amount of one or more messenger RNAs that are normally expressed during a cellular response to osmotic stress measured in a cell differs from normal (i.e. is higher or lower than observed in wild-type cells during vegetative growth).

Identifier: FYPO:0006184
Synonyms: abnormal level of osmotic stress responsive gene mRNA during vegetative growth; altered level of cellular response to osmotic stress responsive gene mRNA; altered level of osmotic stress responsive gene RNA during vegetative growth; altered level of osmotic stress responsive gene transcripts during vegetative growth; altered mRNA level of osmotic stress responsive genes during vegetative growth
Parent terms: is a altered level of stress responsive gene mRNA during vegetative growth

Genes whose perturbation gives this phenotype (1):
- mak1 (phosphorelay sensor kinase Mak1): mak1delta (deletion, transcript expression level) PMID:27613427
